microRNA set: regulation of epithelial to mesenchymal transition (GO:0010717)
Species: Homo sapiens
Database: miEAA, GO Annotations indirect mature

microRNAs (230):
hsa-let-7a-3p, hsa-let-7b-3p, hsa-let-7b-5p, hsa-let-7c-5p, hsa-let-7d-5p, hsa-let-7f-1-3p, hsa-let-7f-5p, hsa-let-7g-5p, hsa-miR-1-3p, hsa-miR-100-3p, hsa-miR-100-5p, hsa-miR-101-3p, hsa-miR-103a-3p, hsa-miR-106b-5p, hsa-miR-10a-5p, hsa-miR-10b-5p, hsa-miR-1205, hsa-miR-1229-3p, hsa-miR-122b-3p, hsa-miR-124-3p, hsa-miR-1244, hsa-miR-128-3p, hsa-miR-1283, hsa-miR-130a-3p, hsa-miR-1321,
hsa-miR-1343-3p, hsa-miR-135b-5p, hsa-miR-140-5p, hsa-miR-141-3p, hsa-miR-142-3p, hsa-miR-148a-3p, hsa-miR-148b-3p, hsa-miR-152-3p, hsa-miR-155-5p, hsa-miR-15a-5p, hsa-miR-15b-5p, hsa-miR-16-5p, hsa-miR-181a-5p, hsa-miR-181c-5p, hsa-miR-182-5p, hsa-miR-185-5p, hsa-miR-18a-3p, hsa-miR-1909-3p, hsa-miR-1914-3p, hsa-miR-195-5p, hsa-miR-196a-3p, hsa-miR-199a-5p, hsa-miR-202-5p, hsa-miR-203a-3p, hsa-miR-204-3p,
hsa-miR-204-5p, hsa-miR-20a-5p, hsa-miR-21-3p, hsa-miR-21-5p, hsa-miR-210-3p, hsa-miR-216a-3p, hsa-miR-216a-5p, hsa-miR-217-5p, hsa-miR-22-3p, hsa-miR-221-3p, hsa-miR-222-3p, hsa-miR-25-3p, hsa-miR-26b-5p, hsa-miR-27a-3p, hsa-miR-27a-5p, hsa-miR-27b-3p, hsa-miR-298, hsa-miR-29a-3p, hsa-miR-29c-3p, hsa-miR-300, hsa-miR-3065-3p, hsa-miR-3065-5p, hsa-miR-30a-5p, hsa-miR-31-5p, hsa-miR-3119,
hsa-miR-3150b-3p, hsa-miR-3153, hsa-miR-3156-5p, hsa-miR-3175, hsa-miR-3184-5p, hsa-miR-32-5p, hsa-miR-328-5p, hsa-miR-329-3p, hsa-miR-335-5p, hsa-miR-33a-3p, hsa-miR-342-3p, hsa-miR-3529-5p, hsa-miR-3613-3p, hsa-miR-3616-5p, hsa-miR-3620-3p, hsa-miR-3664-3p, hsa-miR-3681-3p, hsa-miR-374b-3p, hsa-miR-376a-3p, hsa-miR-376a-5p, hsa-miR-376c-3p, hsa-miR-379-5p, hsa-miR-381-3p, hsa-miR-382-3p, hsa-miR-383-3p,
hsa-miR-3927-3p, hsa-miR-3960, hsa-miR-3973, hsa-miR-423-5p, hsa-miR-424-5p, hsa-miR-4270, hsa-miR-4306, hsa-miR-432-5p, hsa-miR-4320, hsa-miR-4433a-3p, hsa-miR-4441, hsa-miR-4456, hsa-miR-4467, hsa-miR-4480, hsa-miR-452-5p, hsa-miR-4524a-5p, hsa-miR-4524b-5p, hsa-miR-4643, hsa-miR-4644, hsa-miR-4646-5p, hsa-miR-4654, hsa-miR-4659a-3p, hsa-miR-4659b-3p, hsa-miR-466, hsa-miR-4666a-3p,
hsa-miR-4668-5p, hsa-miR-4676-3p, hsa-miR-4693-5p, hsa-miR-4708-3p, hsa-miR-4709-3p, hsa-miR-4710, hsa-miR-4724-5p, hsa-miR-4728-5p, hsa-miR-4739, hsa-miR-4756-5p, hsa-miR-4766-3p, hsa-miR-4768-3p, hsa-miR-4769-5p, hsa-miR-4775, hsa-miR-4778-3p, hsa-miR-4779, hsa-miR-4784, hsa-miR-4789-3p, hsa-miR-4795-5p, hsa-miR-490-3p, hsa-miR-497-5p, hsa-miR-5003-5p, hsa-miR-503-5p, hsa-miR-504-5p, hsa-miR-5089-5p,
hsa-miR-510-5p, hsa-miR-511-3p, hsa-miR-5194, hsa-miR-519d-3p, hsa-miR-520g-3p, hsa-miR-541-3p, hsa-miR-544a, hsa-miR-545-3p, hsa-miR-548ac, hsa-miR-548as-3p, hsa-miR-548bb-3p, hsa-miR-548d-3p, hsa-miR-548h-3p, hsa-miR-548p, hsa-miR-548z, hsa-miR-573, hsa-miR-590-5p, hsa-miR-595, hsa-miR-603, hsa-miR-6132, hsa-miR-615-3p, hsa-miR-637, hsa-miR-644a, hsa-miR-646, hsa-miR-6507-3p,
hsa-miR-654-5p, hsa-miR-663b, hsa-miR-6722-3p, hsa-miR-6731-5p, hsa-miR-6733-5p, hsa-miR-6734-5p, hsa-miR-6735-3p, hsa-miR-6738-5p, hsa-miR-6739-5p, hsa-miR-6740-5p, hsa-miR-6742-3p, hsa-miR-6751-5p, hsa-miR-6752-5p, hsa-miR-6754-5p, hsa-miR-6758-5p, hsa-miR-6769a-5p, hsa-miR-6769b-5p, hsa-miR-6774-5p, hsa-miR-6783-3p, hsa-miR-6795-3p, hsa-miR-6803-5p, hsa-miR-6804-5p, hsa-miR-6809-5p, hsa-miR-6826-3p, hsa-miR-6831-5p,
hsa-miR-6835-5p, hsa-miR-6836-5p, hsa-miR-6838-3p, hsa-miR-6838-5p, hsa-miR-6842-5p, hsa-miR-6852-5p, hsa-miR-6856-5p, hsa-miR-6871-3p, hsa-miR-6887-3p, hsa-miR-6888-3p, hsa-miR-7108-5p, hsa-miR-7110-5p, hsa-miR-744-5p, hsa-miR-766-5p, hsa-miR-769-3p, hsa-miR-7851-3p, hsa-miR-8063, hsa-miR-8072, hsa-miR-8083, hsa-miR-8085, hsa-miR-8485, hsa-miR-892c-3p, hsa-miR-92a-2-5p, hsa-miR-92a-3p, hsa-miR-92b-3p,
hsa-miR-93-3p, hsa-miR-93-5p, hsa-miR-939-3p, hsa-miR-98-3p, hsa-miR-98-5p
